Organism: Saccharomyces cerevisiae S288C
Source: Saccharomyces Genome Database phenotype annotations

Genes whose perturbation gives this phenotype (3):
- SDH6 (Sdh6p): null, classical genetics PMID:24954417
- SDH7 (Sdh7p): null, classical genetics PMID:24954417
- VID24 (glucose-induced degradation complex subunit VID24): null, classical genetics PMID:26983942

Phenotype: chemical compound accumulation: increased (succinic acid)
Parent terms: is a chemical compound accumulation: increased
